Gene list: ABprap(WBbt:0005922)
Species: Caenorhabditis elegans
Database: WormEnrichr library Anatomic Associations WormBase 2018
Set type: genes associated with an anatomical structure

Genes (18):
- scc-1 (Sister chromatid cohesion protein 1)
- unc-40 (Netrin receptor unc-40)
- ten-1 (EGF-like domain-containing protein;Teneurin-1;Tox-GHH domain-containing protein)
- mrg-1 (Mortality factor related protein 1)
- egl-18 (Putative transcription factor egl-18)
- elt-6 (Transcription factor elt-6)
- inx-3 (Innexin-3)
- sun-1 (Sun domain-containing protein 1)
- nhr-2 (Nuclear hormone receptor family member nhr-2)
- ceh-16 (Homeobox protein engrailed-like ceh-16)
- ceh-13 (Homeobox protein ceh-13)
- sdz-36 (SKN-1 Dependent Zygotic transcript)
- sdz-33 (F-box associated domain-containing protein sdz-33)
- sdz-4 (F-box domain-containing protein)
- ceh-43 (Homeobox domain-containing protein;Homeobox protein ceh-43)
- cnd-1 (Neurogenic differentiation factor 1)
- mes-3 (Polycomb protein mes-3)
- plp-1 (Transcriptional activator plp-1)
